GO term: CCA tRNA nucleotidyltransferase activity
Species: Escherichia coli K-12
Database: Gene Ontology annotations
Description: Catalysis of the reaction: a tRNA precursor + ATP + 2 CTP = a tRNA with a 3' CCA end + 3 diphosphate.
Identifier: GO:0004810
Parent terms: is a cytidylyltransferase activity; is a catalytic activity, acting on a tRNA
Aspect: molecular function
Evidence codes: IDA direct assay; IEA electronic annotation

Genes annotated directly (2):
- cca (fused CCA tRNA nucleotidyltransferase/phosphohydrolase): enables, IDA PMID:3516995; IEA
- thiI (tRNA uridine 4-sulfurtransferase): enables, IEA
